microRNA set: peptide cross-linking (GO:0018149)
Species: Homo sapiens
Database: miEAA, GO Annotations indirect mature

microRNAs (153):
hsa-let-7a-5p, hsa-let-7b-5p, hsa-let-7c-5p, hsa-let-7d-5p, hsa-let-7e-5p, hsa-let-7f-5p, hsa-let-7g-5p, hsa-let-7i-5p, hsa-miR-1-3p, hsa-miR-106a-5p, hsa-miR-106b-5p, hsa-miR-1205, hsa-miR-122-5p, hsa-miR-124-3p, hsa-miR-1252-3p, hsa-miR-125a-3p, hsa-miR-127-3p, hsa-miR-1285-3p, hsa-miR-1289, hsa-miR-129-5p, hsa-miR-132-3p, hsa-miR-1321, hsa-miR-140-3p, hsa-miR-143-3p, hsa-miR-148b-3p,
hsa-miR-155-5p, hsa-miR-16-5p, hsa-miR-17-5p, hsa-miR-181b-2-3p, hsa-miR-182-5p, hsa-miR-1827, hsa-miR-186-5p, hsa-miR-190a-3p, hsa-miR-1910-3p, hsa-miR-196a-5p, hsa-miR-198, hsa-miR-19a-3p, hsa-miR-19b-3p, hsa-miR-200b-3p, hsa-miR-200c-3p, hsa-miR-202-3p, hsa-miR-20a-5p, hsa-miR-20b-5p, hsa-miR-211-3p, hsa-miR-218-5p, hsa-miR-221-3p, hsa-miR-2467-3p, hsa-miR-26b-5p, hsa-miR-27b-3p, hsa-miR-297,
hsa-miR-29a-3p, hsa-miR-29a-5p, hsa-miR-29b-1-5p, hsa-miR-29b-3p, hsa-miR-29c-3p, hsa-miR-3065-5p, hsa-miR-30a-3p, hsa-miR-30a-5p, hsa-miR-3121-3p, hsa-miR-3149, hsa-miR-3163, hsa-miR-3194-3p, hsa-miR-3198, hsa-miR-320c, hsa-miR-335-5p, hsa-miR-34a-5p, hsa-miR-3529-3p, hsa-miR-3609, hsa-miR-361-3p, hsa-miR-3612, hsa-miR-3665, hsa-miR-375-3p, hsa-miR-377-5p, hsa-miR-379-3p, hsa-miR-380-3p,
hsa-miR-410-3p, hsa-miR-411-3p, hsa-miR-4257, hsa-miR-4270, hsa-miR-4276, hsa-miR-4294, hsa-miR-4302, hsa-miR-4309, hsa-miR-431-5p, hsa-miR-4418, hsa-miR-4441, hsa-miR-4450, hsa-miR-4458, hsa-miR-4490, hsa-miR-4495, hsa-miR-4500, hsa-miR-4528, hsa-miR-4534, hsa-miR-4537, hsa-miR-455-3p, hsa-miR-4637, hsa-miR-4655-5p, hsa-miR-4708-5p, hsa-miR-4739, hsa-miR-4756-5p,
hsa-miR-4770, hsa-miR-4774-5p, hsa-miR-4775, hsa-miR-4796-3p, hsa-miR-487b-3p, hsa-miR-491-5p, hsa-miR-497-3p, hsa-miR-5003-5p, hsa-miR-509-3-5p, hsa-miR-509-5p, hsa-miR-519d-3p, hsa-miR-526b-3p, hsa-miR-544a, hsa-miR-548ah-5p, hsa-miR-548c-3p, hsa-miR-567, hsa-miR-5680, hsa-miR-5691, hsa-miR-590-3p, hsa-miR-6086, hsa-miR-6088, hsa-miR-615-3p, hsa-miR-648, hsa-miR-6499-3p, hsa-miR-650,
hsa-miR-6511a-5p, hsa-miR-6514-5p, hsa-miR-6516-5p, hsa-miR-657, hsa-miR-6733-3p, hsa-miR-675-3p, hsa-miR-6754-5p, hsa-miR-6756-5p, hsa-miR-6766-5p, hsa-miR-6777-5p, hsa-miR-6805-3p, hsa-miR-6825-5p, hsa-miR-6857-5p, hsa-miR-6889-5p, hsa-miR-7-1-3p, hsa-miR-7-2-3p, hsa-miR-7-5p, hsa-miR-766-5p, hsa-miR-767-5p, hsa-miR-8055, hsa-miR-8082, hsa-miR-8084, hsa-miR-9-5p, hsa-miR-924, hsa-miR-92a-2-5p,
hsa-miR-92a-3p, hsa-miR-93-5p, hsa-miR-98-5p
